Organism: Mus musculus
Source: Alliance of Genome Resources curated wild-type expression
Aspect: anatomical structure

Genes expressed here (99):
- 2900026A02Rik (RIKEN cDNA 2900026A02 gene): (TS23, RNA in situ) PMID:21267068
- Acp5 (acid phosphatase 5, tartrate resistant): (TS26, RNA in situ) PMID:10853965
- Acvr1 (activin A receptor, type 1): (TS18, immunohistochemistry) PMID:10704880; (TS23, immunohistochemistry) PMID:10704880; 1 more
- Acvr2b (activin receptor IIB): (TS23, RNA in situ) PMID:21267068
- Alcam (activated leukocyte cell adhesion molecule): (TS20, RNA in situ) PMID:10906467
- Aldh1a1 (aldehyde dehydrogenase family 1, subfamily A1): (TS15, RNA in situ) PMID:11744377; (TS24, RNA in situ) PMID:11744377
- Alms1 (ALMS1, centrosome and basal body associated): (TS23, RNA in situ) PMID:21267068
- Arg1 (arginase, liver): (TS27, RNA in situ) PMID:12049781
- B4galt5 (UDP-Gal:betaGlcNAc beta 1,4-galactosyltransferase, polypeptide 5): (TS23, RNA in situ) PMID:21267068
- Cblc (Cbl proto-oncogene c): (TS23, RNA in situ) PMID:21267068
- Ccn2 (cellular communication network factor 2): (TS22, immunohistochemistry) PMID:10595311
- Cdh1 (cadherin 1): (TS15, immunohistochemistry) PMID:35140269; (TS16, immunohistochemistry) PMID:21922637; 1 more
- Ceacam1 (CEA cell adhesion molecule 1): (TS17, immunohistochemistry) PMID:8896983; (TS23, immunohistochemistry) PMID:8896983
- Cep152 (centrosomal protein 152): (TS23, RNA in situ) PMID:21267068
- Ces1d (carboxylesterase 1D): (TS23, RNA in situ) PMID:21267068
- Cfap206 (cilia and flagella associated protein 206): (TS25, RNA in situ) PMID:32376681
- Cops5 (COP9 signalosome subunit 5): (TS24, RNA in situ) PMID:15183309
- Cotl1 (coactosin like F-actin binding protein 1): (TS23, RNA in situ) PMID:21267068
- Cxadr (coxsackie virus and adenovirus receptor): (TS23, RNA in situ) PMID:21267068
- Cyp2f2 (cytochrome P450, family 2, subfamily f, polypeptide 2): (TS23, RNA in situ) PMID:21267068
- Dnah12 (dynein, axonemal, heavy chain 12): (TS23, RNA in situ) PMID:21267068
- Dnajc6 (DnaJ heat shock protein family (Hsp40) member C6): (TS23, RNA in situ) PMID:21267068
- Dnali1 (dynein, axonemal, light intermediate polypeptide 1): (TS23, RNA in situ) PMID:21267068
- Dsg2 (desmoglein 2): (TS23, RNA in situ) PMID:21267068
- Dsp (desmoplakin): (TS23, RNA in situ) PMID:21267068
- Edaradd (EDAR associated via death domain): (TS23, RNA in situ) PMID:21267068
- Efhc1 (EF-hand domain (C-terminal) containing 1): (TS23, RNA in situ) PMID:21267068
- Egfl6 (EGF-like-domain, multiple 6): (TS22, RNA in situ) PMID:11044626
- Elmo3 (engulfment and cell motility 3): (TS23, RNA in situ) PMID:21267068
- Emp2 (epithelial membrane protein 2): (TS23, RNA in situ) PMID:21267068
- Epcam (epithelial cell adhesion molecule): (TS23, RNA in situ) PMID:21267068
- Eps8l2 (EPS8-like 2): (TS23, RNA in situ) PMID:21267068
- Erbb2 (erb-b2 receptor tyrosine kinase 2): (TS23, RNA in situ) PMID:21267068
- Esrp2 (epithelial splicing regulatory protein 2): (TS23, RNA in situ) PMID:21267068
- F11r (F11 receptor): (TS23, RNA in situ) PMID:21267068
- F3 (coagulation factor III, tissue factor): (TS23, RNA in situ) PMID:21267068; (TS20, RNA in situ) PMID:8291612; 1 more
- Fat2 (FAT atypical cadherin 2): (TS23, RNA in situ) PMID:21267068
- Fgfr2 (fibroblast growth factor receptor 2): (TS19, RNA in situ) PMID:1667382; (TS17, RNA in situ) PMID:1667382; 6 more
- Firre (functional intergenic repeating RNA element): (TS23, RNA in situ) PMID:21267068
- Foxe1 (forkhead box E1): (TS18, immunohistochemistry) PMID:15581879; (TS16, immunohistochemistry) PMID:15581879; 2 more
- Fxyd3 (FXYD domain-containing ion transport regulator 3): (TS23, RNA in situ) PMID:21267068
- Gli1 (GLI-Kruppel family member GLI1): (TS19, knock-in reporter) PMID:34486668
- Grb7 (growth factor receptor bound protein 7): (TS23, RNA in situ) PMID:21267068
- Grhl2 (grainyhead like transcription factor 2): (TS19, RNA in situ) PMID:31782997
- Hdac8 (histone deacetylase 8): (TS23, RNA in situ) PMID:21267068
- Hes1 (hes family bHLH transcription factor 1): (TS17, RNA in situ) PMID:19609448
- Hs6st1 (heparan sulfate 6-O-sulfotransferase 1): (TS23, RNA in situ) PMID:21267068
- Hsp90aa1 (heat shock protein 90, alpha (cytosolic), class A member 1): (TS22, immunohistochemistry) PMID:12136260; (TS23, immunohistochemistry) PMID:12136260; 1 more
- Igsf9 (immunoglobulin superfamily, member 9): (TS23, RNA in situ) PMID:21267068
- Inava (innate immunity activator): (TS23, RNA in situ) PMID:21267068
- Itga9 (integrin alpha 9): (TS25, immunohistochemistry) PMID:8601035; (TS26, immunohistochemistry) PMID:8601035
- Jag2 (jagged 2): (TS22, RNA in situ) PMID:9315665; (TS23, RNA in situ) PMID:9315665
- Jup (junction plakoglobin): (TS23, RNA in situ) PMID:21267068
- Kit (Kit proto-oncogene receptor tyrosine kinase): (TS22, RNA in situ) PMID:1699718
- Kpna1 (karyopherin subunit alpha 1): (TS23, RNA in situ) PMID:21267068
- Krt6a (keratin 6A): (TS23, RNA in situ) PMID:21267068
- Kyat1 (kynurenine aminotransferase 1): (TS23, RNA in situ) PMID:21267068
- Limk2 (LIM domain kinase 2): (TS23, RNA in situ) PMID:21267068
- Lmo4 (LIM domain only 4): (TS19, RNA in situ) PMID:9736723
- Ltf (lactotransferrin): (TS25, RNA in situ) PMID:10098524
- M6pr (mannose-6-phosphate receptor, cation dependent): (TS25, RNA in situ) PMID:1319896
- Mapk13 (mitogen-activated protein kinase 13): (TS23, RNA in situ) PMID:21267068
- Mid1 (midline 1): (TS24, RNA in situ) PMID:9467009
- Mmp11 (matrix metallopeptidase 11): (TS23, RNA in situ) PMID:21267068
- Mst1 (macrophage stimulating 1 (hepatocyte growth factor-like)): (TS23, RNA in situ) PMID:21267068
- Myh14 (myosin, heavy polypeptide 14): (TS23, RNA in situ) PMID:21267068
- Otx1 (orthodenticle homeobox 1): (TS25, RNA in situ) PMID:8101484; (TS23, RNA in situ) PMID:21267068; 1 more
- Pax1 (paired box 1): (TS23, RNA in situ) PMID:21267068
- Pdcd4 (programmed cell death 4): (TS23, RNA in situ) PMID:21267068
- Pdgfa (platelet derived growth factor, alpha): (TS23, RNA in situ) PMID:21267068
- Pdlim1 (PDZ and LIM domain 1 (elfin)): (TS23, RNA in situ) PMID:21267068
- Pitx1 (paired-like homeodomain transcription factor 1): (TS23, RNA in situ) PMID:21267068
- Pnpla6 (patatin-like phospholipase domain containing 6): (TS23, RNA in situ) PMID:10640712
- Prkci (protein kinase C, iota): (TS23, RNA in situ) PMID:21267068
- Ptch1 (patched 1): (TS15, RNA in situ) PMID:15680353; (TS17, RNA in situ) PMID:15680353
- Ptgdr (prostaglandin D receptor): (TS23, RNA in situ) PMID:21267068
- Ptprf (protein tyrosine phosphatase receptor type F): (TS22, RNA in situ) PMID:9784606
- Rab25 (RAB25, member RAS oncogene family): (TS23, RNA in situ) PMID:21267068
- Rspo2 (R-spondin 2): (TS15, RNA in situ) PMID:17035101
- Scn9a (sodium channel, voltage-gated, type IX, alpha): (TS28, knock-in reporter)
- Selenbp1 (selenium binding protein 1): (TS23, RNA in situ) PMID:21267068
- Selenbp2 (selenium binding protein 2): (TS23, RNA in situ) PMID:21267068
- Sema3f (sema domain, immunoglobulin domain (Ig), short basic domain, secreted, (semaphorin) 3F): (TS15, RNA in situ) PMID:17443771
- Serpinb5 (serine (or cysteine) peptidase inhibitor, clade B, member 5): (TS23, RNA in situ) PMID:21267068
- Shh (sonic hedgehog signaling molecule): (TS15, RNA in situ) PMID:15680353; (TS20, RNA in situ) PMID:18924241; 1 more
- Skil (SKI-like proto-oncogene): (TS22, RNA in situ) PMID:8834472
- Spint2 (serine protease inhibitor, Kunitz type 2): (TS23, RNA in situ) PMID:21267068
- Tbx1 (T-box 1): (TS15, knock-in reporter) PMID:11971873; (TS19, knock-in reporter) PMID:11971873; 2 more
- Tbx3 (T-box 3): (TS15, RNA in situ) PMID:8853987
- Tead3 (TEA domain family member 3): (TS25, RNA in situ) PMID:9671946; (TS23, RNA in situ) PMID:9671946
- Tox3 (TOX high mobility group box family member 3): (TS23, RNA in situ) PMID:21267068
- Tpd52 (tumor protein D52): (TS23, RNA in situ) PMID:21267068
- Trim29 (tripartite motif-containing 29): (TS23, RNA in situ) PMID:21267068
- Upk1b (uroplakin 1B): (TS23, RNA in situ) PMID:21267068
- Uqcrh (ubiquinol-cytochrome c reductase hinge protein): (TS23, RNA in situ) PMID:21267068
- Vill (villin-like): (TS23, RNA in situ) PMID:21267068
- Wdpcp (WD repeat containing planar cell polarity effector): (TS23, RNA in situ) PMID:21267068
- Zfp219 (zinc finger protein 219): (TS23, RNA in situ) PMID:21267068
- Zfp7 (zinc finger protein 7): (TS23, RNA in situ) PMID:21267068

Structure: pharynx epithelium
Identifier: EMAPA:16708
Parent terms: is a foregut epithelium; part of pharynx; part of pharynx mucosa
